HCC1143
Homo sapiens, Harmonizome dataset GDSC Cell Line Gene Expression Profiles

disease: primary ductal carcinoma (Cell Line Ontology, CLO_0003630)

Set type: cell line
Association: gene-cell line associations by differential expression of gene across cell lines
Measurement: gene expression by microarray

High expression (204):
AKAP8 WIZ PACS2 AKAP8L SP2 SGF29 NOTCH3 BRD4 SIVA1 SUMO3 HACL2 METTL4 DYRK2 PWP2 ABI1 ZNF623 NUP107 VPS4B CDCA4 APOL6 RDH16 FKBPL IRX4 CNOT2 POFUT1
ASXL1 FOXK2 CCHCR1 SLC5A1 CDC42EP4 KIF3B AKT1 SCRIB DCLRE1C GINS1 PPP4R1 DSCC1 FBLN2 FLJ42627 TCF20 CAND1 LRCH3 GABRP APOBEC3B SHARPIN CDK5RAP1 NFATC2IP BTG3 PNPO MTA1
GFOD1 WDR44 SIN3B TP53 PKP4 MAML1 TK1 SAA4 CCL13 CX3CL1 PDGFB SAXO6 NSMCE2 RALBP1 RAB21 CDK5RAP3 CCND1 PPFIA1 IRF9 HSPA13 CEP170B LRRC49 RANBP17 KIN USP18
EBAG9 TTI1 ZCCHC2 SLC39A4 YBX2 PHKG2 ZBTB39 TNF MICAL3 CYTH1 MTMR3 PIP4K2C RNF31 GLB1L ZMYND11 DENND2B C5AR1 COL18A1 CDR2L MAPRE1 TBC1D15 ECE1 YME1L1 ASCC2 TIPIN
IFIH1 E2F1 TMBIM4 UBE2G2 ZNF133 CHUK DMC1 TRIM37 LAMC3 DNAL4 MORC2 RBM22 AZIN1 TOB2 ATF3 SNX1 SGSM2 PARP6 ZNF768 PLSCR1 CLOCK TRAF3 SIRAL2 KLF10 RALY
PRRC2A LAMP3 NDC80 DNMT3B RASL10A LIF CEP131 ICOSLG SERPINA3 TRIM26 TRIM3 DGCR2 BCL2L13 KRT6B TAF2 IRF7 PRPSAP1 ARHGEF4 IFIT5 MYH14 FAN1 RECQL4 ROBO3 SLC52A1 LOC399491
RSU1 POFUT2 SUSD6 RALGAPB CLDN8 SLC19A1 BMP2 GPR17 LRRN2 HSD17B6 WAC NHLRC2 CXCL11 ACTR5 HAUS7 METTL1 TTC1 SLC2A3P1 NUP85 TADA3 VAPA JOSD1 MKKS PCNX2 SFSWAP
XAF1 PAWR PREP MTCL1 THAP10 CNNM4 JAG2 SIRT5 PRR14 CBFA2T2 SLCO3A1 CBLC CELSR2 CRKL SLC25A17 PLAGL2 FUT1 MICALL1 ART3 DNAH17 KIF22 ACR UBR5 ICE2 FGF21
RTP4 AGO2 INHBE NEBL

Low expression (220):
H2BC6, COPS6, RPL7A, NECTIN1, CA1, FGL2, CABP1, RPS3A, RPL27, ETFDH, SLC25A6, MADCAM1, CAPZA2, COXFA4, PF4V1, UXT, EIF1, ZNF277, ATP5MG, MLLT3, MC2R, HSD17B4, THTPA, OR1D2, RPL23,
ZNF451, TRIM68, SARS2, IDH3G, ATP5MC2, COA3, CLDN10, ACAT1, TBKBP1, FIS1, PDK1, MEF2D, RPS9, SNAPC3, DNASE2, SLC35F5, MDH2, NIPSNAP3B, PDHB, RPL35, ATP5MC3, PDHA1, HFE, LCT, ATP12A,
KRIT1, CD226, UBE2D3, RPS6, HINT1, MRPS14, EXOC2, EXOC4, ZNF665, LRRC41, ACACB, CD53, BLOC1S1, HADH, PSMB3, KLRD1, SIGLEC1, RRAGB, H1-2, RHOA, MAPK14, ZNF43, EXOSC1, CCNG1, ATP5F1E,
GOSR2, PIGP, RPL23A, PCBP2, EVC, RPL19, CYTIP, SLC25A3, DDB1, ACSM3, CCL24, ZNHIT3, COPS4, RPL11, ATP6V1F, ZNF426, CYBA, EHMT1, PPEF1, TYW1, RRAGA, MLNR, PMPCB, PDAP1, HSF1,
SPTA1, H2BC5, OLIG2, EIF2AK2, PTPN7, IGSF6, ATP6V1B2, GGCX, UQCRH, EGLN1, ATP5MF, HERC3, HOXA11, ELMO1, THYN1, SGCG, NELL1, H2AC17, GRK4, CAPN7, RPS21, MCTP2, RPS14, PPM1E, RPS25,
HSD17B1, RNASE6, SLC25A30, LSAMP, IL1RAPL1, ATP5PB, HADHA, PCDHA2, SEC24D, HCRT, RPS6KA3, ETV1, UQCRFS1, LAMTOR3, SRPK2, GRSF1, HSPB6, MPPED2, DLD, SLC39A9, UFC1, SLC35H1, RIT1, CDH4, ASCL1,
AARSD1, LPA, TAAR3P, GAPDH, ADAMTS8, GEMIN8, GCHFR, MRPL24, NMRK2, SGK2, ZNF282, SSR2, H2BC7, JAKMIP2, LPIN1, VPS26C, CHRM4, SLC13A3, HSPA8, PRDM10, STK16, H2BC3, HCCS, GNG13, RBP3,
PCSK7, ACAD8, ZNF385D, MMP1, WDR13, TMEM135, AGTR2, RPS16, PFDN5, DNAJC4, SELL, PRPS1, PIGH, PURG, STAT4, DALRD3, ZNF226, ANKMY2, KDM5C, SLC9A3, GDF10, ALDOB, AVPR2, TGFBR1, UNC5C,
COA4, PBRM1, CYP11B2, WDR77, MVD, H2BC21, IL19, LOC642236, POP1, TRMT112, CPB2, TRAPPC2L, HIF3A, DPM3, RHOH, CSN1S1, ATP5PF, ADAM23, VPS50, RPL9
